Organism: Drosophila melanogaster
Source: Gene Ontology annotations
Aspect: molecular function
Evidence codes: IEA electronic annotation; IMP mutant phenotype; ISS sequence or structural similarity

Genes annotated directly (1):
- Dhod: enables, IMP PMID:6140622; IEA; ISS

GO term: dihydroorotate dehydrogenase (quinone) activity
(S)-dihydroorotate + a quinone = orotate + a quinol.
Identifier: GO:0106430
Parent terms: is a dihydroorotate dehydrogenase activity; is a oxidoreductase activity, acting on the CH-CH group of donors, quinone or related compound as acceptor
